# neurodevelopmental disorder with progressive spasticity and brain abnormalities

Organism: Caenorhabditis elegans
Source: Alliance of Genome Resources disease annotations
Evidence codes: IEA electronic annotation

An autosomal recessive intellectual developmental disorder characterized by global developmental delay with moderate to severely impaired intellectual development, poor or absent speech, hypotonia, and delayed walking or inability to walk that has material basis in homozygous or compound heterozygous mutation in the EEFSEC gene on chromosome 3q21.

Associated genes (1):
- efsc-1 (Tr-type G domain-containing protein): implicated via orthology, IEA based on EEFSEC (Hsa)

Identifier: DOID:0070816
Synonyms: NEDPSB
Parent terms: is a autosomal recessive intellectual developmental disorder; is a Nervous System Malformations; is a Muscle Spasticity
